# choriocarcinoma

Organism: Rattus norvegicus
Source: Rat Genome Database disease ontology annotations
Evidence codes: ISO sequence orthology

A placenta cancer that has material basis in trophoblastic cells.

Genes annotated directly (6):
- Igf2 (insulin-like growth factor 2): disease progression, ISO PMID:17556377
- Insr (insulin receptor): disease progression, ISO PMID:17556377
- Timp3 (TIMP metallopeptidase inhibitor 3): ISO PMID:15507671
- Fgf8 (fibroblast growth factor 8): ISO PMID:11764380
- Pdgfrb (platelet derived growth factor receptor beta): ISO PMID:8504434
- Pdgfb (platelet derived growth factor subunit B): ISO PMID:8504434

Further genes annotated to more specific terms (1):
Gpc3

Identifier: DOID:3594
Synonyms: Choriocarcinomas; chorioepithelioma
Parent terms: is a placenta cancer; is a adenocarcinoma; is a trophoblastic neoplasm
Child terms with annotated genes: placental site trophoblastic tumor (1)
